Relations of Homo sapiens HTR1D in MSigDB transcription factor motif sets, through Pathway Commons

HTR1D has its expression controlled by FOXO4; JUN; PAX4.